Organism: Homo sapiens
Source: Harmonizome dataset GO Molecular Function Annotations 2015
Set type: molecular function

Genes (47):
- ACMSD (aminocarboxymuconate semialdehyde decarboxylase)
- ACOD1 (aconitate decarboxylase 1)
- ALDOA (aldolase, fructose-bisphosphate A)
- ALDOB (aldolase, fructose-bisphosphate B)
- ALDOC (aldolase, fructose-bisphosphate C)
- AMD1 (adenosylmethionine decarboxylase 1)
- BCKDHA (branched chain keto acid dehydrogenase E1 subunit alpha)
- BCKDHB (branched chain keto acid dehydrogenase E1 subunit beta)
- CRY1 (cryptochrome circadian regulator 1)
- CRY2 (cryptochrome circadian regulator 2)
- CSAD (cysteine sulfinic acid decarboxylase)
- CYP17A1 (cytochrome P450 family 17 subfamily A member 1)
- DDC (dopa decarboxylase)
- DDT (D-dopachrome tautomerase)
- DERA (deoxyribose-phosphate aldolase)
- ECHDC1 (ethylmalonyl-CoA decarboxylase 1)
- GAD1 (glutamate decarboxylase 1)
- GAD2 (glutamate decarboxylase 2)
- GADL1 (GAD like acidic amino acid decarboxylase 1)
- GGCX (gamma-glutamyl carboxylase)
- GLUL (glutamate-ammonia ligase)
- GOT1 (glutamic-oxaloacetic transaminase 1)
- HACL1 (2-hydroxyacyl-CoA lyase 1)
- HDC (histidine decarboxylase)
- HMGCL (3-hydroxy-3-methylglutaryl-CoA lyase)
- HMGCLL1 (3-hydroxy-3-methylglutaryl-CoA lyase like 1)
- HOGA1 (4-hydroxy-2-oxoglutarate aldolase 1)
- ME1 (malic enzyme 1)
- ME2 (malic enzyme 2)
- ME3 (malic enzyme 3)
- MLYCD (malonyl-CoA decarboxylase)
- MOCS1 (molybdenum cofactor synthesis 1)
- MVD (mevalonate diphosphate decarboxylase)
- NPL (N-acetylneuraminate pyruvate lyase)
- ODC1 (ornithine decarboxylase 1)
- PAICS (phosphoribosylaminoimidazole carboxylase and phosphoribosylaminoimidazolesuccinocarboxamide synthase)
- PCK1 (phosphoenolpyruvate carboxykinase 1)
- PCK2 (phosphoenolpyruvate carboxykinase 2, mitochondrial)
- PISD (phosphatidylserine decarboxylase)
- PPCDC (phosphopantothenoylcysteine decarboxylase)
- SGPL1 (sphingosine-1-phosphate lyase 1)
- SHMT1 (serine hydroxymethyltransferase 1)
- SHMT2 (serine hydroxymethyltransferase 2)
- UMPS (uridine monophosphate synthetase)
- URAD (ureidoimidazoline (2-oxo-4-hydroxy-4-carboxy-5-) decarboxylase)
- UROD (uroporphyrinogen decarboxylase)
- UXS1 (UDP-glucuronate decarboxylase 1)

Gene set: carbon-carbon lyase activity
Catalysis of the cleavage of C-C bonds by other means than by hydrolysis or oxidation, or conversely adding a group to a double bond. (Gene Ontology, GO_0016830)
Link: http://amigo.geneontology.org/amigo/term/GO:0016830
